Set: recurrent
Species: Homo sapiens
Database: Harmonizome dataset GeneRIF Biological Term Annotations
Set type: biological term
Association: gene-biological term associations from literature-supported statements describing functions of genes
Measurement: association by literature curation

Genes (684):
AARS1, ABCB1, ABCB11, ABCC6, ABCD2, ABCG2, ABL1, ABRAXAS1, ACE, ACHE, ACSF3, ACVR1, ADA, ADA2, ADAMTS13, ADAMTS17, ADAR, ADD1, ADIPOQ, ADIPOR1, ADIPOR2, AGER, AGT, AGTR1, AIRE,
AKT1, AKT2, ALK, ALPP, AMN, ANGPT2, ANOS1, ANXA5, APC, APEX1, APOE, APP, AR, ARID1A, ARID1B, ARID2, ASMT, ASXL1, ATM, ATP2A2, ATP2C1, ATRX, AURKC, AUTS2, AVP,
AVPR1B, BAP1, BATF, BCL2, BCL3, BCL6, BCR, BDNF, BIRC5, BLM, BMI1, BRAF, BRCA1, BRCA2, BRIP1, BSG, C4A, C4BPA, CACNA1A, CACNA1C, CAPN3, CASP1, CASR, CATSPERZ, CBFA2T3,
CBL, CCDC28A, CCL5, CCND2, CCR5, CD14, CD274, CD28, CD320, CD4, CD44, CD46, CD5, CD8A, CDH1, CDH13, CDH2, CDH3, CDH5, CDK1, CDK6, CDKL5, CDKN2A, CEACAM5, CEBPA,
CETP, CFI, CFTR, CGB3, CHAT, CHD7, CHEK2, CIC, CIITA, CITED4, CLCN7, CLDN1, CLSPN, CLU, CNGA3, COCH, COL12A1, COL1A1, COL23A1, COL7A1, COLQ, COMT, CPB2, CR1, CRHR1,
CRKL, CRP, CRTC1, CRYAA, CRYGD, CST3, CTLA4, CTNNA1, CTNNB1, CTNNBIP1, CTSC, CTSE, CX3CR1, CXCL8, CXCL9, CYBB, CYLD, CYP11B2, CYP17A1, CYP19A1, CYP1A1, CYP2C19, CYP2D6, CYP4V2, DCLRE1C,
DCN, DDR1, DDX3X, DEFB4A, DEL15Q11.2, DEL15Q13.3, DHCR7, DHH, DICER1, DISC1, DKC1, DKK1, DLK1, DMD, DNM2, DNMT3A, DNMT3L, DOCK8, DOT1L, DPP4, DPT, DROSHA, DSC3, EDA, EDAR,
EGF, EGFR, EIF3M, ELK4, EPB41, EPCAM, EPHA2, EPOR, ERBB2, ERBB3, ERCC1, ERG, ESR1, ESR2, ETNK1, ETS1, ETV6, EXT1, EXT2, EZH2, F10, F12, F13A1, F13B, F2,
F3, F5, F7, F8, FAAH, FABP2, FAP, FAS, FAT4, FBN1, FCGR2A, FCN2, FERMT1, FGB, FGFR2, FGFR3, FGFR4, FKBP5, FLG, FLI1, FLNA, FLT1, FLT3, FLT3LG, FMR1,
FN1, FOXL2, FOXP3, FRK, FUBP1, GABPA, GAS6, GATA2, GATA3, GCH1, GDAP1, GHRL, GJA1, GJA3, GJB1, GJB2, GJB6, GLIS2, GLRA1, GNB3, GOLPH3, GP1BA, GP6, GP9, GPC3,
GPR101, GPR148, GPX1, GRIK3, GRM7, GSTA1, GSTM1, GSTO1, GSTP1, GSTT1, GUCY2D, H19, H3-3A, HABP2, HIF1A, HIP1, HLA-B, HLA-DQA1, HLA-DQB1, HLA-DRB1, HLA-E, HLA-G, HMBS, HP, HPGD,
HPRT1, HRAS, HRG, HSD3B1, HSP90AA1, HSP90B1, HSPA1B, HSPD1, ID3, IDH1, IDH2, IDO1, IDUA, IFITM5, IFNG, IFNGR1, IFNL3, IFT122, IGF1R, IGF2, IGF2R, IGFBP2, IGH, IKBKG, IKZF1,
IL10, IL10RA, IL10RB, IL13, IL15, IL17A, IL18, IL19, IL1A, IL1B, IL1R1, IL1RN, IL2, IL21, IL22, IL23A, IL25, IL27, IL2RA, IL4, IL4R, IL6, IL6R, IL6ST, INHA,
IRAK4, IRF4, IRF6, ITGA2B, ITGAV, ITGB3, ITGB4, JAK1, JAK2, JAK3, KCNC1, KCNC3, KCNH2, KCNQ1, KCNT1, KDM5D, KDR, KHDC3L, KHDRBS3, KIF21A, KIF22, KIR2DL1, KIR2DL2, KIR2DS1, KIR2DS2,
KIR3DS1, KISS1, KISS1R, KIT, KLF4, KLK3, KLRD1, KMT2A, KPNA2, KRAS, KRT1, KRT19, KRT20, KRT34, KRT4, KRT6A, KRT86, KRTAP17-1, L1TD1, LDHA, LEP, LEPR, LGI1, LHCGR, LIF,
LMO2, LOC647275, LORICRIN, LPA, LPIN1, LUM, MAGEC1, MAML2, MAPK1, MATN3, MBL2, MBTPS2, MCAM, MCTS1, MDM2, MEAF6, MECP2, MED12, MEFV, MEG3, MEN1, MEST, MET, MGMT, MIF,
MIR125A, MIR125B1, MIR133A1, MIR15B, MIR196A2, MIR200A, MIR205, MIR214, MIR221, MIR222, MIR223, MIR424, MIR499A, MITF, MLC1, MLH1, MLLT10, MMP12, MMP2, MMP3, MMP9, MPL, MPO, MRTFB, MSH2,
MSH4, MSH6, MT-ND1, MT-TK, MTHFD1, MTHFR, MTNR1B, MTOR, MTR, MUC1, MUC20, MVK, MYC, MYCN, MYH9, MYO5B, MYOD1, NAMPT, NBN, NCOA2, NDRG2, NECTIN2, NF1, NFE2L2, NFKBIA,
NIPAL4, NLRP2, NLRP3, NLRP7, NOD2, NOS1, NOS2, NOS3, NOTCH1, NOX5, NPM1, NPPB, NR3C1, NR5A1, NRAS, NTRK2, NUP98, OCRL, PAEP, PAH, PAX3, PAX5, PAX6, PCNA, PDCD1,
PDCD1LG2, PDE8B, PDGFB, PDGFRA, PDLIM5, PDZD2, PGAM1, PGF, PGR, PHB1, PHF1, PHF6, PIBF1, PIK3CG, PIK3R1, PLA2G10, PLA2G2A, PLA2G7, PLAGL1, PLCG1, PMS2, PNKD, POLL, PON1, PORCN,
POU5F1, PPARG, PRDM1, PRDM2, PRDM9, PRDX3, PRDX4, PRKACA, PRKD1, PRKG1, PRKN, PRM2, PROC, PROCR, PROK1, PROKR1, PROKR2, PROM1, PROZ, PRPS1, PRSS1, PSG11, PTCH1, PTEN, PTGIS,
PTGS1, PTGS2, PTH, PTPN11, PTPN6, PTX3, RAC1, RAD51, RAF1, RAN, RANBP2, RASSF1, RB1, RBBP8, RETN, RHEBL1, RHO, RLN1, RNF43, RORC, RP1, RPL10, RPS27, RSPO2, RSPO3,
RUNX1, RUNX1T1, RXFP2, S100A7, S100A8, S100A9, S100B, S100P, S1PR1, S1PR2, S1PR3, S1PR5, SCN11A, SCN5A, SEC31A, SELE, SELL, SELP, SERPINA10, SERPINB2, SERPINB4, SERPINB7, SERPINC1, SERPINE1, SERPING1,
SETBP1, SETD2, SF3B1, SHOX, SLC12A6, SLC13A2, SLC16A4, SLC18A3, SLC19A1, SLC22A12, SLC22A5, SLC25A19, SLC26A1, SLC2A10, SLC45A3, SLC6A4, SLURP1, SMARCB1, SMN1, SMO, SOAT1, SOD2, SOX2, SPHK1, SPHK2,
SPINK1, SPP1, SQSTM1, SRD5A1, SRD5A2, SRF, STAT3, STAT4, STRN, SULF1, SYCP3, TAP1, TBL1XR1, TBX21, TBXT, TCL1A, TCN2, TERC, TERT, TFPI, TG, TGFB1, TGFB2, TGFB3, TGM5,
THBD, TIMP3, TK1, TLR2, TLR3, TLR4, TLR5, TLX3, TMC6, TMEM43, TMPRSS2, TMSB4X, TNF, TNFRSF11A, TNFRSF13B, TNFRSF1A, TNFRSF8, TNFSF10, TNNI3, TOP2A, TOR1A, TP53, TP63, TPM2, TPP2,
TRPS1, TRRAP, TSLP, TTR, TUBB3, TULP1, TXNIP, TYMS, U2AF1, UBR1, UCP2, UCP3, UNC13D, UPK1B, UXT, VASP, VCAM1, VCP, VDR, VEGFA, VEGFC, VHL, VPS4B, WDR62, WIF1,
WNK2, WNT5A, WWC1, XRCC3, XRCC4, XRCC5, ZFTA, ZNF148, ZNF639
